plasma membrane to endosome transport
Sus scrofa, Gene Ontology annotations

Transport of a vesicle from the plasma membrane to the endosome.

Identifier: GO:0048227
Parent terms: is a vesicle-mediated transport
Aspect: biological process
Evidence codes: IBA biological aspect of ancestor; IEA electronic annotation; ISS sequence or structural similarity

Genes annotated directly (6):
- RAB5A (RAB5A, member RAS oncogene family): involved in, ISS; IEA
- COMMD1 (copper metabolism domain containing 1): involved in, IBA; IEA
- USP6NL (USP6 N-terminal like): involved in, IBA; IEA
- RAB5B (RAB5B, member RAS oncogene family): involved in, IEA
- SGSM3 (small G protein signaling modulator 3): involved in, IEA
- TBC1D21 (TBC1 domain family member 21): involved in, IBA
